# PIK3CG (phosphatidylinositol-4,5-bisphosphate 3-kinase catalytic subunit gamma)

Organism: Homo sapiens
Source: KEA3, PhosD.All library
Content: substrates predicted by PhosD

Predicted substrates (9):
SYK, PRKAA2, KIT, GRK2, LYN, EPHA8, PIK3CD, PRKCB, PIK3CG
